Relations of Homo sapiens LRP11 in curated interaction databases, through Pathway Commons

LRP11 interacts with ANTXR1 (BioGRID) [PMID 26186194, 33961781]; ARRB2 (IntAct/BioGRID) [PMID 17620599]; BRICD5 (BioGRID) [PMID 33961781]; C3orf18 (BioGRID) [PMID 33961781]; CD1B (IntAct/BioGRID) [PMID 26186194, 28514442, 33961781]; CLEC12A (IntAct/BioGRID) [PMID 28514442, 33961781]; CLEC12B (BioGRID) [PMID 33961781]; DEFB110 (BioGRID) [PMID 33961781]; GINM1 (IntAct/BioGRID) [PMID 26186194, 28514442, 33961781]; HNRNPH1 (BioGRID) [PMID 26760575]; HPN (BioGRID) [PMID 33961781]; IGFL3 (BioGRID) [PMID 33961781]; IL27RA (IntAct/BioGRID) [PMID 28514442]; LRRTM1 (IntAct/BioGRID) [PMID 28514442, 33961781]; LY6H (BioGRID) [PMID 33961781]; LY86 (BioGRID) [PMID 33961781]; LYPD1 (IntAct/BioGRID) [PMID 28514442, 33961781]; LYZL2 (IntAct/BioGRID) [PMID 28514442, 33961781]; MSMB (BioGRID) [PMID 33961781]; NIPAL1 (BioGRID) [PMID 33961781]; P2RX2 (IntAct/BioGRID) [PMID 28514442, 33961781]; PATE1 (BioGRID) [PMID 33961781]; PDGFRA (BioGRID) [PMID 33961781]; PLA2G10 (IntAct/BioGRID) [PMID 28514442, 33961781]; PLD6 (BioGRID) [PMID 35007762].
LRP11 interacts with PON2 (IntAct/BioGRID) [PMID 26186194, 28514442, 33961781]; PPIC (BioGRID) [PMID 33961781]; PSCA (BioGRID) [PMID 33961781]; SCGB2A2 (BioGRID) [PMID 33961781]; SLURP1 (BioGRID) [PMID 33961781]; SPCS3 (BioGRID) [PMID 33961781]; SRPRB (IntAct/BioGRID) [PMID 26186194, 28514442, 33961781]; ST14 (BioGRID) [PMID 33961781]; ST8SIA4 (IntAct/BioGRID) [PMID 28514442]; TAFA3 (IntAct/BioGRID) [PMID 28514442, 33961781]; TAFA4 (IntAct/BioGRID) [PMID 28514442, 33961781]; TGOLN2 (BioGRID) [PMID 35696571]; TMPRSS13 (BioGRID) [PMID 33961781]; ZPBP2 (BioGRID) [PMID 26186194].